Organism: Homo sapiens
Source: miEAA, miRPathDB GO Molecular function mature

microRNAs (3):
hsa-miR-553, hsa-miR-4278, hsa-miR-198

microRNA set: GTPase activator activity
